Relations of Homo sapiens OTUD7B in curated interaction databases, through Pathway Commons

OTUD7B interacts with A2M (IntAct) [PMID 32814053]; ACAD9 (IntAct/BioGRID) [PMID 19615732]; AGO1 (BioGRID) [PMID 25595906]; ALB (IntAct) [PMID 32814053]; ANO7 (BioGRID) [PMID 32176628]; ARL1 (BioGRID) [PMID 35844135]; ATXN1 (IntAct) [PMID 32814053]; AURKA (BioGRID) [PMID 26446837, 29973362, 33669244]; BAG6 (IntAct) [PMID 32814053]; BECN1 (BioGRID) [PMID 32453962]; CASP6 (IntAct) [PMID 32814053]; CASP8 (IntAct) [PMID 19427028]; CCDC50 (IntAct) [PMID 18029035]; CCNB1 (BioGRID) [PMID 29973362]; CCNF (BioGRID) [PMID 36114006]; CDC20 (BioGRID) [PMID 29973362]; CDIP1 (IntAct/BioGRID) [PMID 32296183]; CTNNB1 (BioGRID) [PMID 30323974]; CUL3 (BioGRID) [PMID 35563538]; DAZAP2 (IntAct/BioGRID) [PMID 32296183]; DBH (IntAct) [PMID 32814053]; DCTN1 (IntAct) [PMID 32814053]; DMWD (IntAct) [PMID 32814053]; DNALI1 (IntAct) [PMID 32814053]; EGFR (BioGRID) [PMID 22179831].
OTUD7B interacts with EIF2S3 (IntAct) [PMID 32814053]; EPAS1 (BioGRID) [PMID 32461361]; EPM2AIP1 (IntAct/BioGRID) [PMID 32296183]; ERN1 (IntAct) [PMID 32814053]; ESR1 (BioGRID) [PMID 34035221]; FAM168A (BioGRID) [PMID 33961781]; FGFR3 (IntAct) [PMID 32814053]; FKBP1A (IntAct) [PMID 32814053]; FOXM1 (BioGRID) [PMID 29973362]; FZR1 (BioGRID) [PMID 29973362]; GFAP (IntAct) [PMID 32814053]; GRIN2C (IntAct) [PMID 32814053]; GSN (IntAct) [PMID 32814053]; HIF1A (BioGRID) [PMID 25355043]; HIF1AN (IntAct/BioGRID) [PMID 19615732, 26972000, 28514442, 31937588, 33961781]; HNF4A (BIND) [PMID 14988562]; HNRNPH1 (BioGRID) [PMID 26760575]; HSFY1 (IntAct/BioGRID) [PMID 32296183]; HSFY2 (IntAct/BioGRID) [PMID 32296183]; HSPA2 (IntAct) [PMID 32814053]; HSPB1 (IntAct) [PMID 32814053]; HTRA2 (IntAct) [PMID 32814053]; IGF1R (BioGRID) [PMID 33415003]; IRF3 (BioGRID) [PMID 35100065]; JPH3 (IntAct) [PMID 32814053].
OTUD7B interacts with KDM1A (BioGRID) [PMID 34050636]; KIF1B (IntAct) [PMID 32814053]; KLF11 (IntAct) [PMID 32814053]; LAMP2 (IntAct) [PMID 32814053]; LGR4 (BioGRID) [PMID 24639526]; MAGI1 (IntAct) [PMID 28514442]; MAP3K14 (BioGRID) [PMID 33198776]; MAPK3 (IntAct) [PMID 32814053]; MAVS (BioGRID) [PMID 30410068]; ME1 (BioGRID) [PMID 34965422]; MECP2 (IntAct) [PMID 32814053]; MLST8 (BioGRID) [PMID 28489822]; MSH3 (BioGRID) [PMID 22939629]; MTSS2 (BioGRID) [PMID 33961781]; MYC (BioGRID) [PMID 35217790]; N4BP1 (BioGRID) [PMID 30213788]; NDUFV2 (IntAct) [PMID 32814053]; NF2 (IntAct) [PMID 32814053]; NHERF2 (IntAct/BioGRID) [PMID 19615732]; NOTCH1 (BioGRID) [PMID 36351890]; NUP155 (IntAct/BioGRID) [PMID 19615732]; NUP58 (IntAct) [PMID 32814053]; OTUD7A (BioGRID) [PMID 31699778, 33961781]; OTULIN (IntAct/BioGRID) [PMID 32296183]; PARK7 (IntAct/BioGRID) [PMID 21097510].
OTUD7B interacts with PHYH (IntAct) [PMID 32814053]; PIK3C3 (BioGRID) [PMID 32453962]; PIK3R3 (IntAct/BioGRID) [PMID 25814554]; PRKN (IntAct) [PMID 32814053]; PRNP (BioGRID) [PMID 36543142]; PRPF40A (IntAct) [PMID 32814053]; PRPS1 (IntAct) [PMID 32814053]; PSMB1 (IntAct/BioGRID) [PMID 32296183]; RAN (IntAct) [PMID 32814053]; RHBDL2 (BioGRID) [PMID 36351890]; RNF11 (IntAct) [PMID 32814053]; SAXO4 (IntAct/BioGRID) [PMID 32296183]; SNCA (IntAct) [PMID 32814053]; SOD1 (IntAct) [PMID 32814053]; SOX2 (BioGRID) [PMID 30405104]; SPART (IntAct/BioGRID) [PMID 32296183]; SPRED1 (IntAct) [PMID 32814053]; SQSTM1 (BioGRID) [PMID 32453962, 35100065]; TANK (IntAct/BioGRID) [PMID 30561431]; TARDBP (IntAct) [PMID 32814053]; TAX1BP1 (BioGRID) [PMID 32311491]; TNFRSF10A (IntAct) [PMID 19427028]; TNFRSF1A (BioGRID) [PMID 18178551, 28817177]; TNIP2 (IntAct/BioGRID) [PMID 18029035, 30561431]; TRAF3 (BioGRID) [PMID 33198776].
OTUD7B interacts with TRAF6 (IntAct/BioGRID) [PMID 11463333]; TSC1 (IntAct) [PMID 32814053]; TTR (IntAct) [PMID 32814053]; UBB (IntAct) [PMID 18029035, 32814053]; UBC (BioGRID) [PMID 20622874, 22179831, 23827681, 25723849, 25752577, 26876099 and 7 more]; UBE2S (BioGRID) [PMID 20622874]; UBQLN1 (IntAct) [PMID 32814053]; ULK1 (BioGRID) [PMID 32453962]; VIRMA (BioGRID) [PMID 29507755]; WFS1 (IntAct) [PMID 32814053]; WWOX (BioGRID) [PMID 24550385]; WWP2 (BioGRID) [PMID 25071155, 33961781]; XPO1 (BioGRID) [PMID 21888622]; YAP1 (BioGRID) [PMID 29891922]; YWHAB (IntAct) [PMID 18029035]; ZDHHC17 (IntAct/BioGRID) [PMID 24705354].